Organism: Homo sapiens
Source: ChEA3 tissue library, adipose
Content: genes co-expressed with the factor in samples of this tissue

Co-expressed genes (300):
PEX1, PIKFYVE, ZBTB44, ZNF441, ZNF776, RP11-632K20.7, ZNF736, ZC3H11A, AGTPBP1, ATG2B, ZNF33A, ZKSCAN8, TARBP1, FOXN2, ATE1, MBTD1, RRN3P1, ZNF224, FPGT-TNNI3K, PGGT1B, ZNF136, CYP2R1, ZNF354C, CCDC39, SEPSECS,
THUMPD1, ZNF24, RELCH, ANGEL2, ATF2, ZNF84, SENP6, ZDHHC21, ATG14, RP11-33B1.1, ALG10B, YTHDC2, MFSD8, TMEM161B, KANSL1L, CCNT2, ZNF160, MKLN1, BTAF1, DENND11, ZNF621, PAXBP1, HEATR5B, PKN2, FBXO3,
CEP120, CCDC50, CASD1, DICER1, ZNF12, ATOSA, ZBTB1, FOXJ3, ZNF680, KRIT1, ZNF615, ZNF304, RP11-488L18.4, CTD-2245F17.3, PTPN4, ZNF514, ZMYM6, CUL5, CLASP2, DGKE, MAP3K2, ATP6V1C1, ZNF529, SYNJ2BP, NR2C2,
FHIP2A, RBM5, UBR3, PPP6R3, NSD3, DDX17, ZNF107, SMAD5, N4BP2L2, ZNF235, ZDHHC17, LONP2, DPP8, ZNF841, TTC21B, CEP57, OXR1, APPBP2, ABCA5, ZNF780B, NAB1, CFAP44, DNAJB14, HCFC2, RAB33B,
RBM26, POLK, REV1, KLHL24, DCP2, FBXO38, XPO4, TBL1XR1, BNIP2, PTAR1, RMND5A, INTS2, PCF11, SGK3, ARHGAP12, TASOR, CEPT1, CFAP70, ZNF564, ZNF41, SP1, OGT, SF3B1, PDE6C, PTGR3,
SCAF11, ZNF799, ZNF418, PDCD6IP, SETD7, PROX2, PCMTD1, CYLD, ZNF197, ASPA, ITSN2, MIS18BP1, ZNF280D, FBXO25, ALPK1, PUS10, DPY19L2P1, ANO6, RIMKLB, INO80D, DENND1B, BTBD8, DMTF1, ZNF700, MYSM1,
ZNF181, SENP7, HP1BP3, BRWD1, ARPP19, FZD4, WDR11, ITCH, TMED8, NR2C1, CEP162, SNRK, GATAD1, TENM1, TMEM168, ZNF117, ZNF417, USPL1, POLI, DMXL1, TENT2, USP13, PHKB, OGFRL1, ZNF549,
ZBTB33, OGA, MON2, DENND6A, ZNF655, RBAK, ESYT2, PCMTD2, ZMAT1, CD46, GAB3, CXorf38, RNASEL, METTL14, FBXW7, KATNBL1, ZBTB40, RASA2, RNPC3, DZIP3, EDRF1, APPL1, ZMYM5, RNF170, KIDINS220,
SMAD4, ZBTB11, NR3C1, ARB2A, RP11-1023L17.1, ERCC5, SPG11, SAMD8, CMTR2, ZNF626, ERAP1, CCT6A3P, VPS13A, PPP4R1L, MAPK8, RB1CC1, DCUN1D4, USP47, CAPS2, ZNF140, ARHGAP29, BRAF, INPP4A, XRN1, ZNF780A,
DNAJC27, DOP1A, DMAC2L, ZNF708, CARF, ZNF350, SPOPL, ZNF195, TRMT13, CRBN, TTC33, MGAT4A, SLC35A3, AGO4, VEZT, SKAP2, AVL9, APOL6, AKAP11, SECISBP2, SLK, FCHO2, PIK3C2A, ELAPOR2, EIF4EBP2,
AC073850.6, ELK4, GOLGA8N, ZNF808, CPNE8, CBR4, G2E3, KLHDC10, KLF3, EFCAB14, NAA16, ZNF600, ATL3, B4GALNT2, ZBTB34, PLGLB1, GALC, SETX, NKTR, ZNF701, SPAG9, GABPA, FAM149B1, TOGARAM1, CTPS2,
ZNF540, GHR, TBC1D4, SNRNP48, FPGT, TTC14, TAPT1, MTMR10, PELI2, NPHP3, CEP44, KDM4C, FRYL, AHCTF1, HYCC2, UBE4A, DOCK11, HBP1, TUBE1, DIS3L, CPNE3, ZNF449, RGPD6, DCAF17, ZNF25

Transcription factor: ZNF75D (zinc finger protein 75D)
